GO term: negative regulation of renin secretion into blood stream
Species: Bos taurus
Database: Gene Ontology annotations
Description: Any process that stops, prevents or reduces the frequency, rate or extent of renin secretion into blood stream.
Identifier: GO:1900134
Synonyms: down regulation of renin release into blood stream; down regulation of renin secretion into blood stream; down-regulation of renin release into blood stream; down-regulation of renin secretion into blood stream; downregulation of renin release into blood stream; downregulation of renin secretion into blood stream
Parent terms: is a negative regulation of protein secretion; is a regulation of renin secretion into blood stream
Regulates: negatively regulates renin secretion into blood stream
Aspect: biological process
Evidence codes: IEA electronic annotation; ISS sequence or structural similarity

Genes annotated directly (1):
- F2R (coagulation factor II thrombin receptor): involved in, ISS; IEA
